ACA1 (Aca1p)
Saccharomyces cerevisiae, TFLink, small- and large-scale evidence

Targets (242):
ABP140, ADH1, ADH2, ADH3, AGA1, AGA2, AKR2, ALD2, ALD3, ALD5, ARC1, ARC35, ARC40, ARN2, ARO2, ASC1, ATG32, ATP4, AVT3, BAR1, BAT1, BAT2, BCY1, BET2, BGL2,
BUD22, BUD27, CAM1, CHO1, CHS7, CIS3, COS8, CSR1, CTK3, CUR1, CYS3, DAT1, DGA1, DID2, DJP1, DPP1, DSK2, DUG1, ELO3, ELP6, EMC3, ENV9, EPT1, ERG13, ERG2,
ERG27, ERG3, ERG9, ERR3, ERV41, ERV46, ESL1, FCF2, FIT3, FUM1, FUN26, FUS1, FUS2, GAS2, GAS4, GDT1, GET2, GIC2, GPI16, GRE2, GSP1, HAP2, HEK2, HFA1, HMLALPHA1,
HMRA1, HOM6, HSP32, ICT1, IKI1, ILV6, IMD2, IMD4, IOC4, IPK1, IPP1, IRC20, IRC3, ISU2, ISY1, KRE1, LAP2, LDS1, LDS2, LEU1, LEU2, LPX1, LYS1, LYS21, MAS2,
MATALPHA1, MCA1, MCK1, MCT1, MDH2, MDL2, MDY2, MEF2, MEK1, MET17, MF(ALPHA)1, MF(ALPHA)2, MFA1, MIF2, MNN1, MOD5, MRPL4, MRPS8, NOP10, NOP15, NOP4, NOP8, NSG1, OAC1, ORM1,
OST6, OXA1, PCI8, PCL2, PER33, PET9, PEX1, PGA3, PGS1, PHO81, PHO85, PMI40, POM33, POR1, POX1, PPG1, PRE8, PRM1, PRP16, PRY2, PSR1, PTR2, PUS7, PXR1, RAD53,
RAS2, RBD2, RFA2, RIB4, RPB10, RPC10, RPE1, RPL2B, RPL3, RPL33A, RPL35A, RPL37A, RPL4A, RPL4B, RPL8A, RPL8B, RPN10, RPP0, RPS0A, RPS30B, RPS4A, RPS4B, SAD1, SAG1, SAM1,
SAM2, SAS10, SCW10, SCW4, SDH3, SDS3, SIP2, SNA2, SOL2, SPB1, SPC2, SRL1, SSH1, SSP1, SSU1, STE2, STE24, STE3, STE6, SVS1, SWD2, SWF1, SYN8, TAF1, TAZ1,
TDH2, TDH3, TEF1, TFG1, THI2, THR1, TIM50, TIP1, TIP20, TOA1, TOK1, TOM40, TOS6, TRR2, TSC10, TSC13, TUB1, TUB2, TY3A-G, UBX7, UFD2, URA1, URA4, USO1, UTH1,
UTR4, VMA16, VPS45, VPS73, VRG4, VTC3, WTM2, WWM1, YAH1, YBT1, YEA6, YIF1, YIH1, YIP1, YIP4, YLF2, YTA12
